Organism: Homo sapiens
Source: Gene Ontology annotations
Aspect: biological process
Evidence codes: ISS sequence or structural similarity

Genes annotated directly (1):
- TTLL4 (tubulin tyrosine ligase like 4): involved in, ISS

Further genes annotated to more specific terms (17):
TTLL3, CFAP20, VKORC1L1, TTLL13, TTLL8, TTLL5, TTLL7, GGCX, VKORC1, TTLL11, NAA80, CEP41, TTLL6, TTLL1, NAA20, AGBL3, TTLL10

GO term: peptidyl-glutamic acid modification
The modification of peptidyl-glutamic acid.
Identifier: GO:0018200
Parent terms: is a protein modification process
Child terms with annotated genes: peptidyl-glutamic acid carboxylation (3); N-terminal peptidyl-glutamic acid acetylation (2); protein polyglycylation (3); protein polyglutamylation (9); protein deglutamylation (1)
